GO term: positive regulation of mast cell degranulation
Species: Rattus norvegicus
Database: Gene Ontology annotations
Description: Any process that activates or increases the frequency, rate or extent of mast cell degranulation.
Identifier: GO:0043306
Synonyms: positive regulation of mast cell granule exocytosis; up regulation of mast cell degranulation; up-regulation of mast cell degranulation; upregulation of mast cell degranulation
Parent terms: is a positive regulation of leukocyte degranulation; is a regulation of mast cell degranulation
Regulates: positively regulates mast cell degranulation
Child terms with annotated genes: positive regulation of histamine secretion by mast cell (4)
Aspect: biological process
Evidence codes: IEA electronic annotation; IMP mutant phenotype; ISO sequence orthology; ISS sequence or structural similarity

Genes annotated directly (14):
- Gab2 (GRB2-associated binding protein 2): involved in, ISS; ISO
- Pld2 (phospholipase D2): involved in, IMP PMID:16861349
- Fgr (FGR proto-oncogene, Src family tyrosine kinase): involved in, ISS; ISO
- Tac1 (tachykinin, precursor 1): involved in, ISO
- Stxbp1 (syntaxin binding protein 1): involved in, IMP PMID:23487749; IEA
- Sphk2 (sphingosine kinase 2): involved in, ISO
- Adora3 (adenosine A3 receptor): acts upstream of or within, ISO | involved in, IMP PMID:33472058
- Gata2 (GATA binding protein 2): involved in, IMP PMID:22390417
- Ms4a2 (membrane spanning 4-domains A2): involved in, IMP PMID:16177098
- Syk (spleen associated tyrosine kinase): acts upstream of or within, ISO | involved in, IMP PMID:16861349; IEA
- ENSRNOG00000070986: involved in, IEA
- Gata1 (GATA binding protein 1): involved in, IMP PMID:22390417
- Crhr1 (corticotropin releasing hormone receptor 1): involved in, IMP PMID:18209484
- Stxbp2 (syntaxin binding protein 2): involved in, IMP PMID:23487749; IEA

Genes annotated directly: acts upstream of or within, ISO (6):
Adora2b, Fcer1a, Fcer1g, Il13, Il4, Il4r

Further genes annotated to more specific terms (4):
Snx4, Vamp7, Pla2g3, Vamp8
